Organism: Dictyostelium discoideum
Source: Gene Ontology annotations
Aspect: biological process
Evidence codes: IMP mutant phenotype

Genes annotated directly (1):
- mrps4: acts upstream of or within, IMP PMID:24976792

GO term: regulation of apoptotic process
Any process that modulates the occurrence or rate of cell death by apoptotic process.
Identifier: GO:0042981
Parent terms: is a regulation of programmed cell death
Regulates: regulates apoptotic process
